Organism: Homo sapiens
Source: miEAA, miRPathDB GO Biological process mature

microRNAs (1):
- hsa-miR-200c-3p

microRNA set: negative regulation of dendritic spine development
